GO term: folic acid receptor activity
Species: Canis lupus familiaris
Database: Gene Ontology annotations
Description: Combining selectively with extracellular folic acid and delivering it into the cell via endocytosis.
Identifier: GO:0061714
Synonyms: folate receptor activity
Parent terms: is a cargo receptor activity
Aspect: molecular function
Evidence codes: IBA biological aspect of ancestor; IEA electronic annotation

Genes annotated directly (4):
- LOC609612 (folate receptor alpha): enables, IBA; IEA
- A0A8I3MHS7: enables, IBA
- LOC476816 (folate receptor beta): enables, IBA
- A0A8I3N5K8: enables, IBA
